# RNA 2',3'-cyclic phosphatase activity

Organism: Dictyostelium discoideum
Source: Gene Ontology annotations
Aspect: molecular function
Evidence codes: IBA biological aspect of ancestor

Catalysis of the reaction: a 3'-end 2',3'-cyclophospho-ribonucleotide-RNA + 2 H2O = a 3'-end ribonucleotide-RNA + phosphate + H+.

Genes annotated directly (1):
- DDB_G0289461 (endonuclease/exonuclease/phosphatase domain-containing protein): enables, IBA

Identifier: GO:0160272
Parent terms: is a phosphatase activity; is a catalytic activity, acting on RNA
